Organism: Homo sapiens
Source: ChEA3 tissue library, brain
Content: genes co-expressed with the factor in samples of this tissue

Co-expressed genes (300):
TUBB, VANGL2, DPYSL5, ST8SIA2, RAF1, DPYSL3, DCAF7, EEF1G, NONO, TUBA1A, EFNA2, EIF4G2, IGSF3, DCHS1, MAGED4B, CHD4, GOLGA2P7, JPT1, CTNND1, DLG5, MN1, MAGED4, RGMB, HMGCS1, ARID1A,
TUBB2B, MAGED2, CD24, GPC2, CACNA1H, RP11-442P12.2, SOX12, XPR1, FUBP1, UBAP2L, ODC1, RP11-17P16.2, ROBO1, TRIM28, FNBP1L, USP22, ZNF618, VEZF1, PGD, SLC39A6, TKTL2, PTPRS, CRMP1, YBX1, EEF1A1,
FAT1, CACNG4, EEF2, ZMYM3, FADS2, MMP15, PPP1R1AP1, ZNF609, PLPPR3, DRAXIN, KDM3B, NOTCH3, NREP, HDAC6, KRT18P56, WDR6, CLEC6A, TUBB3, SALL2, ACTG1, NSD2, CPXM1, MARCKSL1, GTF3AP2, AFDN,
MTATP6P14, IGFBP2, DHX15, DDR1, NES, SQLE, THSD7A, SBK1, LMNB2, HNRNPC, MAPRE1, ADGRL2, DOT1L, RAC1P9, IL17RD, DBN1, PATZ1, SH3PXD2B, TBC1D16, KDM1A, ILF3, CRB2, KIRREL1, TRIM74, HNRNPA0,
NKAIN1, TTYH3, GNG2, ZFTA, MAGED1, SEMA5B, SUCO, EIF3L, ZKSCAN8, HNRNPR, MAP6, SRSF10, C1QL4, SETBP1, ZNF207, RPS11, UBE2CP1, GPC4, IRS1, CACHD1, RP11-18O11.1, RBM15B, KIF21B, NEO1, ZMIZ1,
RP11-321C24.4, MEST, VCAN, ACLY, H3-3B, GFPT1, TCF3, PPP1R18, CELSR1, FDFT1, MSMO1, TPX2, TNFRSF10B, TSPAN11, SLC39A7, RP11-652G5.1, RFX3, EPHB2, LRRIQ4, DUSP4, PRKDC, MKI67, F2R, YAP1, CRACD,
AGRN, PBX3, SH3BP4, CSNK1E, SMO, KDM5B, EBF3, BAG6, DCC, CNOT12, FBN2, BCOR, MPO, TXNIP, HMGCR, FSCN1, HMGN4, AC009963.4, WSB1, PANX1, XPO1, SEC31A, CTNNA1, LMNB1, POLDIP3,
PLEKHA8, PXDN, LLGL1, NOTCH1, HMGN1P19, EIF4B, RPL39, UBA1, KRT18P26, WSCD1, SF3B2, PAX2, RPS3A, CBX5, SHROOM3, NT5DC2, LYZ, KIF4A, HSDL1, HNRNPU, VAT1, ZFHX4, CRHR2, ARL5B, SDK2,
CAPRIN1, LRRN1, AKAP13, KAT6A, MAB21L2, CDH24, NKG7, TMPO, MTND5P1, TEAD1, HNRNPUL1, GANAB, RP11-402J7.2, MID1, SETDB1, IPO9, HNRNPA2B1, BOC, IGSF9, IDH1, HCFC1, ADAMTS7, SEPTIN2, IMPDH2, ISLR2,
TNPO1, FMO11P, TTC17, FGD3, CASP3, PTK7, HNRNPRP2, SKOR1, CDCA3, CBX1, AC008522.1, RP3-450M14.1, CASK, PCDHB2, ZSWIM4, GMIP, NCAPD2, RPLP0, XPOT, GNAI3, RP11-681L4.1, HIGD1C, ZIC3, RP4-635A23.3, TRAF4,
STK24P1, RP11-753G20.2, MBOAT4, AC091813.2, FAT4, PLK1, ARF4, SCRT2, LDLR, GRIN2D, PTPRF, RBM4, IGF2BP2, MCL1, RP11-302K17.4, PBRM1, LDB1, VIM, TRBV5-8, GLI3, GLA, VGLL3, RP11-746P2.5, ERBB2, GALNT2,
DDX39B, TEAD2, CD276, TRIOBP, STH, H1-8, FZD6, DHX9, IGFBPL1, RBMS2, PTP4A1, KIF2C, TET3, TRIB2, SFPQ, HOXB3, EFNB3, GEMIN4, RP1-139D8.6, TRAFD1, SOX1, RPL5, DNAAF3, CANX, PHC1P1

Transcription factor: ZBTB5 (zinc finger and BTB domain containing 5)
